WDR3 (Homo sapiens): relations recorded in curated interaction databases

WDR3 interacts with ACE2 (BioGRID) [PMID 36057605]; ADARB1 (BioGRID) [PMID 32433965]; ANKRD26 (BioGRID) [PMID 35271311]; ANOS1 (BioGRID) [PMID 33961781]; ARL4C (BioGRID) [PMID 35844135]; ATXN1 (HPRD) [PMID 16713569]; BIRC3 (BioGRID) [PMID 30948266]; BRD4 (BioGRID) [PMID 32416067]; BYSL (BioGRID) [PMID 22939629]; C9orf78 (BioGRID) [PMID 35241646]; CBX3 (BioGRID) [PMID 34079125]; CBX6 (BioGRID) [PMID 33961781]; CCAR2 (BioGRID) [PMID 34133714]; CCNF (BioGRID) [PMID 33729478]; CD274 (BioGRID) [PMID 32941674]; CDC34 (BioGRID) [PMID 29564676]; CEP164 (IntAct/BioGRID) [PMID 26638075]; CFTR (IntAct) [PMID 36012204]; CHCHD1 (BioGRID) [PMID 32877691]; CHD3 (BioGRID) [PMID 28977666]; CHD4 (BioGRID) [PMID 28977666]; CHMP4B (BioGRID) [PMID 31586073]; CHMP4C (BioGRID) [PMID 31586073]; CIT (BioGRID) [PMID 31586073]; CLNS1A (BioGRID) [PMID 35271311].
WDR3 interacts with COIL (BioGRID) [PMID 34079125]; COPS6 (BioGRID) [PMID 35271311]; CUL7 (BioGRID) [PMID 24711643]; DDRGK1 (BioGRID) [PMID 32807901]; DDX18 (BioGRID) [PMID 26344197]; DDX60 (IntAct/BioGRID) [PMID 30833792]; DNAJB6 (BioGRID) [PMID 33957083]; DNAJC17 (BioGRID) [PMID 33957083]; DNAJC8 (BioGRID) [PMID 33957083]; DNAJC9 (BioGRID) [PMID 33957083]; DOT1L (BioGRID) [PMID 35850772]; EED (BioGRID) [PMID 24457600]; EIF4E (BioGRID) [PMID 35271311]; ENO4 (IntAct/BioGRID) [PMID 30021884]; EPB41 (BioGRID) [PMID 35271311]; ESR1 (IntAct/BioGRID) [PMID 31527615]; ESR2 (BioGRID) [PMID 29509190]; EXOSC10 (BioGRID) [PMID 29395067]; EXOSC4 (BioGRID) [PMID 33961781]; EXOSC5 (IntAct/BioGRID) [PMID 26496610]; FBL (IntAct/BioGRID) [PMID 29568061, 34079125]; FBXO32 (BioGRID) [PMID 33462405]; FGF8 (IntAct/BioGRID) [PMID 28514442, 33961781]; G3BP1 (IntAct) [PMID 34901782]; GATA4 (BioGRID) [PMID 33648545].
WDR3 interacts with GRSF1 (BioGRID) [PMID 32877691]; GTPBP4 (BioGRID) [PMID 26344197]; H4C1 (BioGRID) [PMID 30804502]; H4C11 (BioGRID) [PMID 30804502]; H4C12 (BioGRID) [PMID 30804502]; H4C13 (BioGRID) [PMID 30804502]; H4C14 (BioGRID) [PMID 30804502]; H4C15 (BioGRID) [PMID 30804502]; H4C16 (BioGRID) [PMID 30804502]; H4C2 (BioGRID) [PMID 30804502]; H4C3 (BioGRID) [PMID 30804502]; H4C4 (BioGRID) [PMID 30804502]; H4C5 (BioGRID) [PMID 30804502]; H4C6 (BioGRID) [PMID 30804502]; H4C8 (BioGRID) [PMID 30804502]; H4C9 (BioGRID) [PMID 30804502]; HNRNPU (IntAct/BioGRID) [PMID 26496610]; HSPA13 (IntAct) [PMID 35914814]; IFI16 (BioGRID) [PMID 25693804]; ILF3 (BioGRID) [PMID 33961781]; IQGAP1 (BioGRID) [PMID 26344197]; JUN (IntAct) [PMID 25609649]; KIF14 (BioGRID) [PMID 31586073]; KIF20A (BioGRID) [PMID 31586073]; KIF23 (BioGRID) [PMID 31586073].
WDR3 interacts with KLHL20 (BioGRID) [PMID 33961781]; MAP1LC3B (BioGRID) [PMID 33545068]; MEN1 (BioGRID) [PMID 35850772]; MKI67 (IntAct/BioGRID) [PMID 26949251]; MNDA (IntAct/BioGRID) [PMID 25665578]; MPHOSPH6 (BioGRID) [PMID 33961781]; MYC (BioGRID) [PMID 29467282, 36424410]; MYCN (BioGRID) [PMID 35013218]; NIFK (BioGRID) [PMID 34079125]; NIN (BioGRID) [PMID 28718761]; NOP56 (IntAct/BioGRID) [PMID 26496610, 34079125]; NOP58 (BioGRID) [PMID 30217970]; NPM1 (BioGRID) [PMID 33961781, 35271311]; NR2C2 (BioGRID) [PMID 30463901]; NSUN5 (BioGRID) [PMID 26344197]; NUP43 (BioGRID) [PMID 37689310]; NUP50 (BioGRID) [PMID 34079125]; NUPR1 (BioGRID) [PMID 32780723]; OBSL1 (BioGRID) [PMID 24711643]; OXSR1 (BioGRID) [PMID 31614064]; PACC1 (IntAct/BioGRID) [PMID 28514442, 33961781]; PARP1 (BioGRID) [PMID 35013556]; PDE10A (IntAct/HPRD) [PMID 16169070]; PLEKHA4 (BioGRID) [PMID 31091453]; PNO1 (BioGRID) [PMID 22939629].
WDR3 interacts with POLR1E (BioGRID) [PMID 34079125]; POLR1G (BioGRID) [PMID 34079125]; PRC1 (BioGRID) [PMID 31586073]; PRKN (BioGRID) [PMID 35509820]; PRMT5 (BioGRID) [PMID 35271311]; PSPC1 (BioGRID) [PMID 35271311]; PUS1 (BioGRID) [PMID 26344197]; PWP2 (BioGRID) [PMID 26344197, 33961781]; RAF1 (BioGRID) [PMID 36244648]; RARA (BioGRID) [PMID 33961781, 35271311]; RBM4 (IntAct/BioGRID) [PMID 28514442, 33961781]; RBM4B (BioGRID) [PMID 33961781]; RC3H2 (BioGRID) [PMID 30209976]; RNF4 (BioGRID) [PMID 29180619]; RPA1 (BioGRID) [PMID 24332808]; RPA2 (BioGRID) [PMID 24332808]; RPA3 (BioGRID) [PMID 24332808]; RPL26L1 (BioGRID) [PMID 33961781]; RPL27A (BioGRID) [PMID 33961781]; RPL31 (BioGRID) [PMID 34079125]; RPL35A (BioGRID) [PMID 33961781]; RPL4 (BioGRID) [PMID 33961781]; RPS16 (BioGRID) [PMID 35271311]; RPS24 (BioGRID) [PMID 34079125]; RPS6 (IntAct/BioGRID) [PMID 29568061, 34079125].
WDR3 interacts with RRP1B (IntAct) [PMID 20926688]; RRP8 (IntAct/BioGRID) [PMID 28514442, 33961781]; RRP9 (BioGRID) [PMID 26344197]; RTN1 (BioGRID) [PMID 33961781]; SIRT6 (BioGRID) [PMID 34244565]; SIRT7 (BioGRID) [PMID 22586326]; SMC5 (IntAct) [PMID 36373674]; SNIP1 (BioGRID) [PMID 30404004]; SNRNP40 (BioGRID) [PMID 37689310]; SOX2 (IntAct/BioGRID) [PMID 23667531]; SPDYE4 (IntAct) [PMID 35016035]; STAU1 (BioGRID) [PMID 29395067]; STIP1 (BioGRID) [PMID 33239621]; SURF6 (BioGRID) [PMID 33961781]; TBL3 (BioGRID) [PMID 26344197, 35271311]; TCF7L2 (IntAct/BioGRID) [PMID 30833792]; TECTB (BioGRID) [PMID 33961781]; TEK (IntAct/BioGRID) [PMID 35384245]; TJP1 (BioGRID) [PMID 26344197]; TP53 (BioGRID) [PMID 32807901]; TRIM25 (BioGRID) [PMID 29117863]; TRIM67 (BioGRID) [PMID 36215168]; TSSK4 (BioGRID) [PMID 33961781]; TXN (IntAct) [PMID 34237247]; USP36 (IntAct/BioGRID) [PMID 19615732].
WDR3 interacts with USP43 (IntAct/BioGRID) [PMID 19615732]; WDR36 (BioGRID) [PMID 26344197, 33961781]; WDR77 (BioGRID) [PMID 35271311]; XRN2 (BioGRID) [PMID 29395067]; ZC3H18 (BioGRID) [PMID 29298432]; ZNF467 (BioGRID) [PMID 33961781]; ZNF512 (IntAct/BioGRID) [PMID 28514442, 33961781]; ZNF746 (BioGRID) [PMID 25315684].
WDR3 is in a complex with PWP2 (IntAct) [PMID 14681455, 34516797, 35441050]; TBL3 (IntAct) [PMID 14681455, 34516797, 35441050]; UTP18 (IntAct) [PMID 14681455, 34516797, 35441050]; UTP6 (IntAct) [PMID 14681455, 34516797, 35441050]; WDR36 (IntAct) [PMID 14681455, 34516797, 35441050].